1,3-β-D-glucan biosynthesis
Saccharomyces cerevisiae, YeastCyc, ConsensusPathDB

Genes (3):
- FKS3 (putative 1,3-beta-D-glucan synthase)
- GSC2 (1,3-beta-glucan synthase GSC2)
- FKS1 (1,3-beta-D-glucan synthase)
